Organism: Homo sapiens
Source: Enrichr library ARCHS4 TFs Coexp
Set type: genes whose expression correlates most with the named gene across public RNA-seq samples
Resource: http://amp.pharm.mssm.edu/archs4

Genes (299):
HTR1F, RPS4XP5, LSM12, DPY19L1P1, SNRPG, P2RX5-TAX1BP3, BAG4, THUMPD1, RP11-307A17.2, CLSPN, XRCC2, CBX5, TMEM150C, RSF1, SIGLEC8, ARID1B, TMC2, TLCD2, CDH7, PAAF1, PHIP, ASTN2, DZIP3, BCLAF1, FBXL20,
AGO1, DNAH14, CENPK, TIAL1, NAPG, HTN1, RP11-646I6.3, TIGD1, AP5S1, NEMF, CHRNA7, LLPH, DYNAP, LCLAT1, ZNF451, AS3MT, ZNF562, ZNF431, MYEF2, SF3B6, SINHCAF, ZNF100, BPTF, CHMP1B2P, ASB4,
SUMO2, ZNF738, SYAP1, PRDM5, FAM228B, ZNHIT3, RPAIN, BMS1P1, SMC3, ODF2L, RP11-266L9.1, ZNF195, NASP, PCBD2, GLB1L3, SRP19, HELB, F2RL3, SANBR, GRAMD4P7, TP53BP1, AFG2A, AP002962.1, RP11-386I23.1, PRXL2C,
MORC4, ZNF587, DNAJC2, ZFP42, SMARCE1, CMC2, TNFRSF19, ZNF8, N4BP2L2, RGPD5, RP11-420K14.6, ATRX, ADAMTSL3, RPP30, DHX36, SLTM, DFFA, RP11-749H20.3, HDIP1, ZNF283, DCLRE1C, XKR9, RNLS, ORC4, WNK3,
ASB3, CXADR, POC1B, SYT14, ZNF430, SSB, ZNF207, WDPCP, FBXO36, PSMB5, LSM5, ZFAND1, ZNF37BP, RP11-266I3.1, CASP2, DRC8, LSM8, PLEKHA5, PTBP2, SIMC1, INTU, ZNF91, RBBP4, RNFT2, PPP1CB,
SFPQ, KIAA1549, ZNF891, MMS22L, TMEM212, PNISR, RP11-305O4.2, PCDHA9, RPAP2, ZNF793, BCO2, C4orf36, DNTTIP2, ZNF121, DAAM1, METTL2B, HYPK, RRN3P1, TCERG1, ZNF714, CBR4, DNAJC18, THRAP3, MDM4, EIF4E,
ZNF605, FRK, MAPK1IP1L, NUP155, RP11-455G16.1, ZNF286B, FTO, C2orf81, RSRC2, PIGP, ZNF415, WDR12, ELOVL6, ATAD5, CHD7, FAM221A, CEP97, RBM39, EIF4EP5, PSMD12, RPL7P52, MYSM1, SFT2D2, MNAT1, ZNF382,
MIPOL1, C11orf58, SRSF6, CLASP2, ZNF124, RP1-179N16.3, ZNF37A, CNEP1R1, OLA1P3, GLIPR1L2, ARID4B, C3orf80, SRSF10, MIER1, SRSF3, SPRYD4, AGO3, MYL10, MPV17L, TET1, LCTL, KIR3DX1, G2E3, AL365202.1, PALS2,
COX16, CEP78, ZNF419, SMIM8, RIF1, C17orf75, STXBP4, ZNF320, PAXBP1, ZNF850, ZNF844, RBM28, EIF2S3, MLLT10, ZNF814, YEATS4, SAR1A, DLEU1, NOL9, TYW1B, ADNP, PPP2R3A, MRPS17, TBL1XR1, DCAF16,
SMAD2, SALL4, SNRPE, ATAD2B, FUBP1, CLN5, SEH1L, RRP15, ATP11C, HBS1L, RP11-484L7.2, ZNF660, SLC35E3, RP11-722G7.1, ZEB2, SRRM1, CEACAM22P, L3HYPDH, DDX52, TUT4, CCDC122, LHFPL5, RP5-1000K24.2, RBBP6, MRPL42,
NPAP1, SHISA9, ZNF347, GAB1, TRAPPC2, SUZ12P1, CHD1, UBXN2A, FRMD4B, EFCAB3, CYSLTR2, PBRM1, AEBP2, HNRNPR, EIF1AX, HELLS, SHPRH, PCDHA10, FAM133B, MRPS21, SERF1A, PHAX, KLHL23, JMJD1C, RP11-44D5.1,
ALG11, RP11-1023L17.1, CFAP69, MORF4L1, KNOP1, RP11-453N18.1, TOR1AIP2, ANP32E, SNRPF, MTF2, C2orf92, ZNF25, ZNF486, GRAMD1C, WHAMMP3, MPHOSPH10, DDX50P1, NAA25, ZNF286A, UBE2B, AKAP9, NAA15, ABI2, EXOSC6

Gene set: ZNF326 human tf ARCHS4 coexpression
